T-cell immunodeficiency, congenital alopecia, and nail dystrophy
Xenopus tropicalis, Alliance of Genome Resources disease annotations

A severe combined immunodeficiency characterized by congenital alopecia, severe T-cell immunodeficiency, and ridging, pitting or curving of all nails that has material basis in homozygous mutation in the FOXN1 gene on chromosome 17q11-q12.

Identifier: DOID:0060769
Synonyms: alymphoid cystic thymic dysgenesis; congenital alopecia and nail dystrophy associated with severe functional T-cell immunodeficiency; Pignata Guarino syndrome; severe T-cell immunodeficiency-congenital alopecia-nail dystrophy syndrome; winged helix deficiency
Parent terms: is a autosomal recessive disease; is a physical disorder; is a nail disease; is a severe combined immunodeficiency; is a alopecia
Evidence codes: IEA electronic annotation

Associated genes (1):
- foxn1 (forkhead box N1): implicated via orthology, IEA based on FOXN1 (Hsa), Foxn1 (Mmu)
